Relations of Homo sapiens SLC27A5 in curated interaction databases, through Pathway Commons

SLC27A5 interacts with DDX39A (BioGRID) [PMID 32393512]; HNRNPD (BioGRID) [PMID 15231747]; HSF4 (HPRD) [PMID 16552721]; MEOX2 (BioGRID) [PMID 32296183]; NUP35 (BioGRID) [PMID 33961781]; SEC24B (BioGRID) [PMID 33961781]; UGT2B7 (IntAct) [PMID 24366439].